Organism: Homo sapiens
Source: Harmonizome dataset NURSA Protein-Protein Interactions
Set type: interacting protein
Association: protein-protein associations by co-occurrence of proteins in complexes recovered using IP-MS
Measurement: protein complex by immuno-precipitation followed by mass spectrometry

Genes (2):
ARFGEF1 MYCBP

Set: ARFGEF2
ADP-ribosylation factor guanine nucleotide-exchange factor 2 (brefeldin A-inhibited). ADP-ribosylation factors (ARFs) play an important role in intracellular vesicular trafficking. The protein encoded by this gene is involved in the activation of ARFs by accelerating replacement of bound GDP with GTP and is involved in Golgi transport. It contains a Sec7 domain, which may be responsible for its guanine-nucleotide exchange activity and also brefeldin A inhibition. [provided by RefSeq, Jul 2008] (NCBI Entrez Gene Database, 10564)
Link: http://www.ncbi.nlm.nih.gov/gene/10564
